zonula adherens assembly (GO:0045186)
Mus musculus, miEAA, GO Annotations indirect mature

microRNAs (12):
mmu-miR-19b-3p, mmu-miR-362-5p, mmu-miR-804, mmu-miR-26a-5p, mmu-miR-3089-5p, mmu-miR-665-3p, mmu-miR-30e-5p, mmu-miR-24-3p, mmu-miR-7b-5p, mmu-miR-540-5p, mmu-miR-3082-5p, mmu-miR-1195
